# histone pre-mRNA stem-loop binding

Organism: Mus musculus
Source: Gene Ontology annotations
Aspect: molecular function
Evidence codes: IBA biological aspect of ancestor; IDA direct assay

Binding to a conserved stem-loop structure found in histone pre-mRNAs.

Genes annotated directly (2):
- Eri1 (exoribonuclease 1): enables, IDA PMID:19470752
- Slbp (stem-loop binding protein): enables, IDA PMID:19470752; IBA

Identifier: GO:0071207
Parent terms: is a pre-mRNA binding
